# HNF3beta

Organism: Homo sapiens
Source: Harmonizome dataset MotifMap Predicted Transcription Factor Targets
Set type: transcription factor
Association: target gene-transcription factor associations predicted using known transcription factor binding site motifs
Measurement: association by computational motif search

Genes (11):
TRA2B, CALD1, MBD5, FUBP1, ARHGEF12, FOXP2, NCDN, LRRIQ1, NPAS2, LOC339568, ELK4
